Organism: Schizosaccharomyces pombe
Source: PomBase single-locus phenotype annotations

Genes whose perturbation gives this phenotype (1):
- cdr1 (serine/threonine protein kinase (NIM1 family) Cdr1/Nim1): cdr1-K41A (amino_acid_mutation, Not assayed or wild type, microscopy) PMID:28924043

Phenotype: decreased protein exit from Cdr2 medial cortical node complex during cellular response to osmotic stress
A cellular process phenotype observed in the vegetative growth phase of the life cycle in which a protein that normally moves away from Cdr2 medial cortical node complexes during a cellular response to osmotic stress instead remains predominantly in the nodes.
Identifier: FYPO:0006723
Synonyms: decreased protein exit from Cdr2 medial cortical node complex during cellular response to osmotic stress during vegetative growth
Parent terms: is a abnormal protein localization during vegetative growth
